# Mohr-Tranebjaerg syndrome

Organism: Homo sapiens
Source: Orphanet rare diseases and associated genes

A rare X-linked syndromic intellectual disability characterized by clinical manifestations commencing with early childhood onset hearing loss, followed by adolescent onset progressive dystonia or ataxia, visual impairment from early adulthood onwards and dementia from the 4th decade onwards.

Associated genes (1):
- TIMM8A (translocase of inner mitochondrial membrane 8A): disease-causing germline mutation(s) (loss of function), PMID:20301395 PMID:11956200

Identifier: ORPHA:52368
Parent terms: is a Rare syndromic genetic deafness; is a Mitochondrial protein import disorder; is a Neurometabolic disease; is a Genetic neurodegenerative disease; is a Rare syndromic intellectual disability without multiple congenital anomalies/dysmorphic syndrome; is a Syndromic hereditary optic neuropathy; is a Rare neurodegenerative disease
